# paracrine signaling (GO:0038001)

Organism: Homo sapiens
Source: miEAA, GO Annotations indirect mature

microRNAs (211):
hsa-let-7a-5p, hsa-let-7b-5p, hsa-let-7c-5p, hsa-let-7d-5p, hsa-let-7e-5p, hsa-let-7f-5p, hsa-let-7g-5p, hsa-let-7i-5p, hsa-miR-101-3p, hsa-miR-103a-3p, hsa-miR-106a-5p, hsa-miR-106b-5p, hsa-miR-107, hsa-miR-1206, hsa-miR-125a-5p, hsa-miR-125b-2-3p, hsa-miR-1276, hsa-miR-1277-5p, hsa-miR-1284, hsa-miR-1305, hsa-miR-132-3p, hsa-miR-140-5p, hsa-miR-143-3p, hsa-miR-144-3p, hsa-miR-1468-3p,
hsa-miR-146b-3p, hsa-miR-152-3p, hsa-miR-152-5p, hsa-miR-155-5p, hsa-miR-15a-5p, hsa-miR-15b-5p, hsa-miR-16-5p, hsa-miR-17-5p, hsa-miR-181c-3p, hsa-miR-184, hsa-miR-186-5p, hsa-miR-1909-3p, hsa-miR-192-5p, hsa-miR-195-3p, hsa-miR-195-5p, hsa-miR-196a-3p, hsa-miR-197-3p, hsa-miR-1976, hsa-miR-199a-3p, hsa-miR-199b-3p, hsa-miR-19a-3p, hsa-miR-19b-3p, hsa-miR-203a-3p, hsa-miR-205-3p, hsa-miR-20a-5p,
hsa-miR-20b-5p, hsa-miR-215-5p, hsa-miR-222-5p, hsa-miR-2278, hsa-miR-24-3p, hsa-miR-25-3p, hsa-miR-26b-3p, hsa-miR-26b-5p, hsa-miR-29b-3p, hsa-miR-302a-5p, hsa-miR-3122, hsa-miR-3123, hsa-miR-3125, hsa-miR-3129-5p, hsa-miR-3148, hsa-miR-3153, hsa-miR-3155a, hsa-miR-3155b, hsa-miR-3173-3p, hsa-miR-3179, hsa-miR-32-5p, hsa-miR-3202, hsa-miR-3529-3p, hsa-miR-363-3p, hsa-miR-363-5p,
hsa-miR-367-3p, hsa-miR-3671, hsa-miR-3686, hsa-miR-3689d, hsa-miR-3691-3p, hsa-miR-376a-3p, hsa-miR-376b-3p, hsa-miR-377-3p, hsa-miR-3913-5p, hsa-miR-3916, hsa-miR-3927-3p, hsa-miR-3935, hsa-miR-411-5p, hsa-miR-424-5p, hsa-miR-4291, hsa-miR-4310, hsa-miR-4428, hsa-miR-4436a, hsa-miR-4451, hsa-miR-4457, hsa-miR-4458, hsa-miR-4500, hsa-miR-450a-1-3p, hsa-miR-4517, hsa-miR-451b,
hsa-miR-4524a-5p, hsa-miR-4524b-5p, hsa-miR-4533, hsa-miR-4534, hsa-miR-4640-5p, hsa-miR-4643, hsa-miR-4653-3p, hsa-miR-4659a-3p, hsa-miR-4659b-3p, hsa-miR-466, hsa-miR-4668-5p, hsa-miR-4670-3p, hsa-miR-4683, hsa-miR-4716-3p, hsa-miR-4716-5p, hsa-miR-4726-5p, hsa-miR-4729, hsa-miR-4747-5p, hsa-miR-4767, hsa-miR-4770, hsa-miR-4781-3p, hsa-miR-4786-5p, hsa-miR-4789-3p, hsa-miR-484, hsa-miR-488-3p,
hsa-miR-495-3p, hsa-miR-497-5p, hsa-miR-5000-3p, hsa-miR-5003-3p, hsa-miR-503-5p, hsa-miR-506-5p, hsa-miR-513b-5p, hsa-miR-5196-5p, hsa-miR-519a-3p, hsa-miR-519b-3p, hsa-miR-519c-3p, hsa-miR-519d-3p, hsa-miR-526b-3p, hsa-miR-545-3p, hsa-miR-548ag, hsa-miR-548ai, hsa-miR-548aj-5p, hsa-miR-548aw, hsa-miR-548ba, hsa-miR-548c-3p, hsa-miR-548f-5p, hsa-miR-548g-5p, hsa-miR-548p, hsa-miR-548x-5p, hsa-miR-556-5p,
hsa-miR-5587-5p, hsa-miR-5589-3p, hsa-miR-562, hsa-miR-5681a, hsa-miR-5688, hsa-miR-5695, hsa-miR-5697, hsa-miR-570-5p, hsa-miR-577, hsa-miR-582-5p, hsa-miR-600, hsa-miR-607, hsa-miR-6074, hsa-miR-6079, hsa-miR-6088, hsa-miR-6132, hsa-miR-624-3p, hsa-miR-625-5p, hsa-miR-627-3p, hsa-miR-646, hsa-miR-6502-3p, hsa-miR-6504-3p, hsa-miR-6513-5p, hsa-miR-6514-5p, hsa-miR-6722-3p,
hsa-miR-6730-5p, hsa-miR-6733-5p, hsa-miR-6739-5p, hsa-miR-6745, hsa-miR-6758-5p, hsa-miR-6794-5p, hsa-miR-6801-5p, hsa-miR-6807-5p, hsa-miR-6831-5p, hsa-miR-6832-5p, hsa-miR-6836-5p, hsa-miR-6838-5p, hsa-miR-6851-5p, hsa-miR-6853-3p, hsa-miR-6856-5p, hsa-miR-6859-5p, hsa-miR-6880-5p, hsa-miR-6888-5p, hsa-miR-6891-5p, hsa-miR-6895-5p, hsa-miR-7-1-3p, hsa-miR-7-2-3p, hsa-miR-708-3p, hsa-miR-7109-3p, hsa-miR-7157-5p,
hsa-miR-759, hsa-miR-7847-3p, hsa-miR-8082, hsa-miR-887-5p, hsa-miR-892c-5p, hsa-miR-9-5p, hsa-miR-92a-3p, hsa-miR-92b-3p, hsa-miR-93-5p, hsa-miR-936, hsa-miR-98-5p
